# impaired behavioral response to morphine

Organism: Mus musculus
Source: Mouse Genome Informatics, Mammalian Phenotype annotations of single-gene genotypes

decreased sensitivity to morphine resulting in a behavioral response, such as induced hyperactivity or stereotypic behavior, or increased dosage threshold for the appearance of the behavioral response

Genes whose perturbation gives this phenotype (10):
- Tacr1 (tachykinin receptor 1): Tacr1<tm1Sph>/Tacr1<tm1Sph> PMID:9748515
- Oprm1 (opioid receptor, mu 1): Oprm1<tm1Kff>/Oprm1<tm1Kff> PMID:10195199; Oprm1<tm1Uhl>/Oprm1<tm1Uhl> PMID:11377918; Oprm1<tm1Loh>/Oprm1<tm1Loh> PMID:12781916; 7 more
- Oprk1 (opioid receptor, kappa 1): Oprk1<tm1Kff>/Oprk1<tm1Kff> PMID:9463367
- Plat (plasminogen activator, tissue): Plat<tm1Mlg>/Plat<tm1Mlg> PMID:14988509
- Drd3 (dopamine receptor D3): Drd3<tm1Dac>/Drd3<tm1Dac> PMID:15371743
- Cnr1 (cannabinoid receptor 1): Cnr1<tm1Map>/Cnr1<tm1Map> PMID:9888857
- Tamalin (trafficking regulator and scaffold protein tamalin): Tamalin<tm1.1Nak>/Tamalin<tm1.1Nak> PMID:17766434
- Rgs4 (regulator of G-protein signaling 4): Rgs4<tm1.1Jbr>/Rgs4<tm1.1Jbr> PMID:15870291
- Oprl1 (opioid receptor-like 1): Oprl1<tm1Hta>/Oprl1<tm1Hta> PMID:11027224
- Ppp1r1b (protein phosphatase 1, regulatory inhibitor subunit 1B): Ppp1r1b<tm4Pggd>/Ppp1r1b<tm4Pggd> PMID:18496528

Identifier: MP:0009757
Synonyms: impaired behavioural response to morphine
Parent terms: is a impaired behavioral response to addictive substance; is a abnormal behavioral response to morphine
